Organism: Arabidopsis thaliana
Source: Gene Ontology annotations
Aspect: biological process
Evidence codes: IBA biological aspect of ancestor; IEA electronic annotation; IMP mutant phenotype

Genes annotated directly (10):
- LpxK (tetraacyldisaccharide 4'-kinase family protein): involved in, IMP PMID:21709257
- LpxB (transferases, transferring glycosyl groups): acts upstream of or within, IMP PMID:21709257 | involved in, IMP PMID:21709257
- LpxD2 (Trimeric LpxA-like enzymes superfamily protein): acts upstream of or within, IMP PMID:21709257 | involved in, IBA
- LpxC4 (UDP-3-O-acyl N-acetylglycosamine deacetylase family protein): involved in, IMP PMID:21709257; IEA
- LpxA (bacterial transferase hexapeptide repeat-containing protein): acts upstream of or within, IMP PMID:21709257 | involved in, IBA
- LpxC3 (UDP-3-O-acyl N-acetylglycosamine deacetylase family protein): involved in, IMP PMID:21709257; IEA
- LpxC1 (UDP-3-O-acyl N-acetylglycosamine deacetylase family protein): acts upstream of or within, IMP PMID:21709257 | involved in, IMP PMID:21709257; IEA
- LpxD1 (Trimeric LpxA-like enzymes superfamily protein): involved in, IMP PMID:21709257; IBA
- LpxC5 (UDP-3-O-acyl N-acetylglycosamine deacetylase family protein): involved in, IMP PMID:21709257; IEA
- LpxC2 (UDP-3-O-acyl N-acetylglycosamine deacetylase family protein): involved in, IMP PMID:21709257; IEA

GO term: lipid X metabolic process
The chemical reactions and pathways involving lipid X, 2,3-diacylglucosamine 1-phosphate.
Identifier: GO:2001289
Synonyms: 2-deoxy-3-O-[(3R)-3-hydroxytetradecanoyl]-2-{[(3R)-3-hydroxytetradecanoyl]amino}-1-O-phosphono-alpha-D-glucopyranose metabolic process; 2-deoxy-3-O-[(3R)-3-hydroxytetradecanoyl]-2-{[(3R)-3-hydroxytetradecanoyl]amino}-1-O-phosphono-alpha-D-glucopyranose metabolism; lipid X metabolism
Parent terms: is a amino sugar metabolic process; is a organophosphate metabolic process
